Phenotype: abnormal canal of Schlemm morphology
Species: Mus musculus
Database: Mouse Genome Informatics, Mammalian Phenotype annotations of single-gene genotypes
Description: any structural anomaly in the vascular structure encircling the anterior chamber of the eye, through which the aqueous humor is returned to the blood circulation
Identifier: MP:0005204
Synonyms: circular sinus abnormalities; Fontana canal abnormalities; Lauth canal abnormalities; Schlemm's canal; scleral venous sinus abnormalities; sinus circularis abnormalities
Parent terms: is a abnormal iridocorneal angle
Child terms with annotated genes: absent Schlemm's canal (6)

Genes whose perturbation gives this phenotype (8):
- Foxf2 (forkhead box F2): Foxf2<W174R>/Foxf2<+> PMID:22022403
- Foxe3 (forkhead box E3): Foxe3<dyl>/Foxe3<dyl> PMID:17064680; Foxe3<tm1Pca>/Foxe3<tm1Pca> PMID:17064680
- Cyp1b1 (cytochrome P450, family 1, subfamily b, polypeptide 1): Cyp1b1<tm1Gonz>/Cyp1b1<tm1Gonz> PMID:12624268
- Adam17 (a disintegrin and metallopeptidase domain 17): Adam17<woe>/Adam17<woe> PMID:20194968
- Bmp4 (bone morphogenetic protein 4): Bmp4<tm1Blh>/Bmp4<+> PMID:11722794
- Foxc1 (forkhead box C1): Foxc1<tm1Blh>/Foxc1<+> PMID:10767326; Foxc1<ch>/Foxc1<+> PMID:10767326
- Lgr4 (leucine-rich repeat-containing G protein-coupled receptor 4): Lgr4<Gt(LST020)Byg>/Lgr4<Gt(LST020)Byg> PMID:18424556
- Foxc2 (forkhead box C2): Foxc2<tm1Blh>/Foxc2<+> PMID:10767326

Further genes annotated to more specific terms (1):
Sh3pxd2b
